GO term: carbohydrate transmembrane transport
Species: Xenopus tropicalis
Database: Gene Ontology annotations
Description: The process in which a carbohydrate is transported across a membrane.
Identifier: GO:0034219
Synonyms: carbohydrate membrane transport; transmembrane carbohydrate transport
Parent terms: is a carbohydrate transport; is a transmembrane transport
Child terms with annotated genes: monosaccharide transmembrane transport (22); glycerol transmembrane transport (5); carbohydrate import across plasma membrane (16)
Aspect: biological process
Evidence codes: IEA electronic annotation

Genes annotated directly (1):
- tmem144 (transmembrane protein 144): acts upstream of or within, IEA

Further genes annotated to more specific terms (27):
slc2a11.3, slc23a2, slc2a2, slc2a10, slc2a9l, slc2a3, aqp10, slc2a9, aqp7, trarg1, slc2a11, slc2a1, aqp9, slc5a1, slc2a11.2, LOC116406445, slc2a5, slc2a12, slc2a8, zfyve9, slc5a2, slc45a1, slc2a4, slc2a7, slc2a11l2,
LOC100489930, aqp3
